GO term: negative regulation of short-term synaptic potentiation
Species: Rattus norvegicus
Database: Gene Ontology annotations
Description: Any process that stops, prevents or reduces the frequency, rate or extent of short-term synaptic potentiation.
Identifier: GO:1905513
Synonyms: down regulation of short-term synaptic potentiation; down regulation of synaptic facilitation; down-regulation of short-term synaptic potentiation; down-regulation of synaptic facilitation; downregulation of short-term synaptic potentiation; downregulation of synaptic facilitation
Parent terms: is a negative regulation of biological process; is a regulation of short-term synaptic potentiation
Regulates: negatively regulates short-term synaptic potentiation
Aspect: biological process
Evidence codes: ISO sequence orthology; ISS sequence or structural similarity

Genes annotated directly (1):
- Prrt2 (proline-rich transmembrane protein 2): involved in, ISS; ISO
